Gene list: Channelopathies
Species: Homo sapiens
Database: Enrichr library DisGeNET
Set type: genes associated with a disease
Resource: https://www.disgenet.org

Genes (55):
- KCNE3 (potassium voltage-gated channel subfamily E regulatory subunit 3)
- KCNK3 (potassium two pore domain channel subfamily K member 3)
- MT-ATP6 (mitochondrially encoded ATP synthase 6)
- CLCN2 (chloride voltage-gated channel 2)
- MALAT1 (metastasis associated lung adenocarcinoma transcript 1)
- KCNH2 (potassium voltage-gated channel subfamily H member 2)
- AQP4 (aquaporin 4)
- LGALS14 (galectin 14)
- UBE2S (ubiquitin conjugating enzyme E2 S)
- CACNA1A (calcium voltage-gated channel subunit alpha1 A)
- HCN1 (hyperpolarization activated cyclic nucleotide gated potassium channel 1)
- PDC (phosducin)
- CLCN1 (chloride voltage-gated channel 1)
- PKP2 (plakophilin 2)
- CNGA3 (cyclic nucleotide gated channel subunit alpha 3)
- KCNJ2 (potassium inwardly rectifying channel subfamily J member 2)
- KCNA2 (potassium voltage-gated channel subfamily A member 2)
- ABCC9 (ATP binding cassette subfamily C member 9)
- GJB1 (gap junction protein beta 1)
- KCNA5 (potassium voltage-gated channel subfamily A member 5)
- FST (follistatin)
- HSPB2 (heat shock protein family B (small) member 2)
- CACNA1S (calcium voltage-gated channel subunit alpha1 S)
- CACNA1D (calcium voltage-gated channel subunit alpha1 D)
- CFTR (CF transmembrane conductance regulator)
- RYR2 (ryanodine receptor 2)
- KCNJ10 (potassium inwardly rectifying channel subfamily J member 10)
- CACNA1F (calcium voltage-gated channel subunit alpha1 F)
- SCN1A (sodium voltage-gated channel alpha subunit 1)
- HLA-DRB5 (major histocompatibility complex, class II, DR beta 5)
- CLIC2 (CLIC family member 2)
- CNGB3 (cyclic nucleotide gated channel subunit beta 3)
- TBPL1 (TATA-box binding protein like 1)
- KCNJ5 (potassium inwardly rectifying channel subfamily J member 5)
- KCNJ18 (potassium inwardly rectifying channel subfamily J member 18)
- KCNJ6 (potassium inwardly rectifying channel subfamily J member 6)
- SCN10A (sodium voltage-gated channel alpha subunit 10)
- CASP3 (caspase 3)
- KCNA3 (potassium voltage-gated channel subfamily A member 3)
- TYRP1 (tyrosinase related protein 1)
- TRPV4 (transient receptor potential cation channel subfamily V member 4)
- ANK2 (ankyrin 2)
- KCNA4 (potassium voltage-gated channel subfamily A member 4)
- KCNQ1 (potassium voltage-gated channel subfamily Q member 1)
- ATXN1 (ataxin 1)
- KCNE2 (potassium voltage-gated channel subfamily E regulatory subunit 2)
- SCN4A (sodium voltage-gated channel alpha subunit 4)
- SCN5A (sodium voltage-gated channel alpha subunit 5)
- IDS (iduronate 2-sulfatase)
- UBE2K (ubiquitin conjugating enzyme E2 K)
- STIM1 (stromal interaction molecule 1)
- KCNJ3 (potassium inwardly rectifying channel subfamily J member 3)
- SCN9A (sodium voltage-gated channel alpha subunit 9)
- SHANK3 (SH3 and multiple ankyrin repeat domains 3)
- ASB10 (ankyrin repeat and SOCS box containing 10)
